Yersinia pestis Pestoides F: curated Gene Ontology annotations
Source: UniProt-GOA
Evidence codes: ISS sequence or structural similarity

cytoplasm (cellular component, GO:0005737)
- trmJ (tRNA (cytidine/uridine-2'-O-)-methyltransferase TrmJ): located in, ISS

plasma membrane (cellular component, GO:0005886)
- lsrA (Autoinducer 2 import ATP-binding protein LsrA): located in, ISS

magnesium ion binding (molecular function, GO:0000287)
- cof (HMP-PP phosphatase): enables, ISS

phosphatase activity (molecular function, GO:0016791)
- cof: enables, ISS

protein homodimerization activity (molecular function, GO:0042803)
- hemF (Oxygen-dependent coproporphyrinogen-III oxidase): enables, ISS

ribonucleoside triphosphate phosphatase activity (molecular function, GO:0017111)
- YPDSF_3180 (Inosine/xanthosine triphosphatase): enables, ISS

tRNA (cytidine(32)-2'-O-ribose)-methyltransferase activity (molecular function, GO:0106339)
- trmJ: enables, ISS

tRNA (cytidine(32)/uridine(32)-2'-O-ribose)-methyltransferase activity (molecular function, GO:0160206)
- trmJ: enables, ISS
